MAP kinase scaffold activity
Sus scrofa, Gene Ontology annotations

The binding activity of a molecule that functions as a physical support for the assembly of a multiprotein mitogen-activated protein kinase (MAPK) complex. Binds multiple kinases of the MAPKKK cascade, and also upstream signaling proteins, permitting those molecules to function in a coordinated way. Bringing together multiple enzymes and their substrates enables the signal to be transduced quickly and efficiently.

Identifier: GO:0005078
Synonyms: MAP-kinase scaffold protein activity
Parent terms: is a signaling adaptor activity; is a protein complex scaffold activity
Aspect: molecular function
Evidence codes: IBA biological aspect of ancestor; IEA electronic annotation

Genes annotated directly (4):
- MAPK8IP3 (mitogen-activated protein kinase 8 interacting protein 3): enables, IEA; IBA
- MAPK8IP1 (mitogen-activated protein kinase 8 interacting protein 1): enables, IBA; IEA
- MAPK8IP2 (mitogen-activated protein kinase 8 interacting protein 2): enables, IBA; IEA
- F1SCI4: enables, IBA

Genes annotated directly: enables, IEA (6):
- IQGAP1 (IQ motif containing GTPase activating protein 1)
- KSR1 (kinase suppressor of ras 1)
- KSR2 (kinase suppressor of ras 2)
- MAP2K1 (mitogen-activated protein kinase kinase 1)
- MAP2K2 (mitogen-activated protein kinase kinase 2)
- SPAG9 (sperm associated antigen 9)
